Gene list: GOBP_POSITIVE_REGULATION_OF_LEUKOCYTE_PROLIFERATION
Species: Homo sapiens
Database: MSigDB 2026.2.Hs, GO biological process
Description: positive regulation of leukocyte proliferation
Exact source: GO:0070665

Members (135):
- PYCARD (PYD and CARD domain containing)
- CD55 (CD55 molecule (Cromer blood group))
- IL5RA (interleukin 5 receptor subunit alpha)
- CD4 (CD4 molecule)
- CD46 (CD46 molecule)
- MEF2C (myocyte enhancer factor 2C)
- TCF3 (transcription factor 3)
- MIR21 (microRNA 21)
- TIRAP (TIR domain containing adaptor protein)
- TGFBR2 (transforming growth factor beta receptor 2)
- HHLA2 (HHLA2 member of B7 family)
- IL7 (interleukin 7)
- IL12RB2 (interleukin 12 receptor subunit beta 2)
- NCK1 (NCK adaptor protein 1)
- NMB (neuromedin B)
- CCDC88B (coiled-coil and HOOK domain protein 88B)
- FCRL3 (Fc receptor like 3)
- CD81 (CD81 molecule)
- CCL19 (C-C motif chemokine ligand 19)
- VCAM1 (vascular cell adhesion molecule 1)
- IGF2 (insulin like growth factor 2)
- CLECL1 (C-type lectin like 1)
- IL21 (interleukin 21)
- LYN (LYN proto-oncogene, Src family tyrosine kinase)
- FLT3LG (fms related receptor tyrosine kinase 3 ligand)
- HLA-DMB (major histocompatibility complex, class II, DM beta)
- LEP (leptin)
- CD24 (CD24 molecule)
- EPO (erythropoietin)
- RASAL3 (RAS protein activator like 3)
- TAC1 (tachykinin precursor 1)
- IL5 (interleukin 5)
- LGALS9 (galectin 9)
- TFRC (transferrin receptor)
- MIF (macrophage migration inhibitory factor)
- TNFRSF13C (TNF receptor superfamily member 13C)
- OCSTAMP (osteoclast stimulatory transmembrane protein)
- NMBR (neuromedin B receptor)
- MAPK1 (mitogen-activated protein kinase 1)
- CD38 (CD38 molecule)
- VAV3 (vav guanine nucleotide exchange factor 3)
- HMGB1 (high mobility group box 1)
- IL15 (interleukin 15)
- IL2RA (interleukin 2 receptor subunit alpha)
- TNFSF13 (TNF superfamily member 13)
- SLAMF1 (signaling lymphocytic activation molecule family member 1)
- TRAF6 (TNF receptor associated factor 6)
- LILRB2 (leukocyte immunoglobulin like receptor B2)
- CD28 (CD28 molecule)
- TLR9 (toll like receptor 9)
- CD40LG (CD40 ligand)
- FCGR3A (Fc gamma receptor IIIa)
- IL23A (interleukin 23 subunit alpha)
- TNFRSF4 (TNF receptor superfamily member 4)
- FGF10 (fibroblast growth factor 10)
- NCKAP1L (NCK associated protein 1 like)
- CSF1R (colony stimulating factor 1 receptor)
- NCK2 (NCK adaptor protein 2)
- IL12RB1 (interleukin 12 receptor subunit beta 1)
- IL2 (interleukin 2)
- MPL (MPL proto-oncogene, thrombopoietin receptor)
- SASH3 (SAM and SH3 domain containing 3)
- TNFSF4 (TNF superfamily member 4)
- MIR30B (microRNA 30b)
- IL2RG (interleukin 2 receptor subunit gamma)
- CD74 (CD74 molecule)
- CD1D (CD1d molecule)
- IL1A (interleukin 1 alpha)
- IL23R (interleukin 23 receptor)
- IL34 (interleukin 34)
- XCL1 (X-C motif chemokine ligand 1)
- BCL2 (BCL2 apoptosis regulator)
- IL12B (interleukin 12B)
- HLA-E (major histocompatibility complex, class I, E)
- TACR1 (tachykinin receptor 1)
- CSF2RB (colony stimulating factor 2 receptor subunit beta)
- NR5A2 (nuclear receptor subfamily 5 group A member 2)
- PRLR (prolactin receptor)
- NFATC2 (nuclear factor of activated T cells 2)
- ZP3 (zona pellucida glycoprotein 3)
- EPHB2 (EPH receptor B2)
- GPR183 (G protein-coupled receptor 183)
- CSF2 (colony stimulating factor 2)
- IGFBP2 (insulin like growth factor binding protein 2)
- PTPRC (protein tyrosine phosphatase receptor type C)
- CSF1 (colony stimulating factor 1)
- AIF1 (allograft inflammatory factor 1)
- CHRNB2 (cholinergic receptor nicotinic beta 2 subunit)
- CCL5 (C-C motif chemokine ligand 5)
- CD209 (CD209 molecule)
- IL18 (interleukin 18)
- IL12A (interleukin 12A)
- IL13 (interleukin 13)
- ICOSLG (inducible T cell costimulator ligand)
- BMI1 (BMI1 proto-oncogene, polycomb ring finger)
- ANXA1 (annexin A1)
- PPP3CA (protein phosphatase 3 catalytic subunit alpha)
- SLC7A1 (solute carrier family 7 member 1)
- IGF1 (insulin like growth factor 1)
- CCR2 (C-C motif chemokine receptor 2)
- PNP (purine nucleoside phosphorylase)
- CD276 (CD276 molecule)
- AGER (advanced glycosylation end-product specific receptor)
- TMIGD2 (transmembrane and immunoglobulin domain containing 2)
- ZNF335 (zinc finger protein 335)
- CLCF1 (cardiotrophin like cytokine factor 1)
- CD3E (CD3 epsilon subunit of T-cell receptor complex)
- IL1B (interleukin 1 beta)
- MAPK3 (mitogen-activated protein kinase 3)
- IL6 (interleukin 6)
- IRS2 (insulin receptor substrate 2)
- HLA-DPB1 (major histocompatibility complex, class II, DP beta 1)
- CD274 (CD274 molecule)
- CD70 (CD70 molecule)
- CD320 (CD320 molecule)
- IL4 (interleukin 4)
- HAVCR2 (hepatitis A virus cellular receptor 2)
- TYK2 (tyrosine kinase 2)
- CSF2RA (colony stimulating factor 2 receptor subunit alpha)
- TNFSF9 (TNF superfamily member 9)
- FADD (Fas associated via death domain)
- MIR181B1 (microRNA 181b-1)
- SHH (sonic hedgehog signaling molecule)
- TNFSF13B (TNF superfamily member 13b)
- HLA-A (major histocompatibility complex, class I, A)
- JAK2 (Janus kinase 2)
- ZP4 (zona pellucida glycoprotein 4)
- IL2RB (interleukin 2 receptor subunit beta)
- HLA-DPA1 (major histocompatibility complex, class II, DP alpha 1)
- PTK2 (protein tyrosine kinase 2)
- BST2 (bone marrow stromal cell antigen 2)
- CD6 (CD6 molecule)
- IL6ST (interleukin 6 cytokine family signal transducer)
- BTK (Bruton tyrosine kinase)
- EBI3 (Epstein-Barr virus induced 3)
